# regulation of Cdc42 protein signal transduction (GO:0032489)

Organism: Drosophila melanogaster
Source: FlyEnrichr library GO Biological Process GeneRIF
Set type: genes linked to the term through PubMed papers that mention both

Genes (15):
Abl Ack Cdc42 dpp egr fra pbl Rab5 Rac1 Rac2 Ras85D Rho1 RhoGEF2 RhoGEF3 tum
